# positive regulation of cytotoxic T cell differentiation (GO:0045585)

Organism: Homo sapiens
Source: miEAA, GO Annotations indirect mature

microRNAs (57):
hsa-miR-4458, hsa-miR-6810-3p, hsa-miR-6727-3p, hsa-miR-1277-5p, hsa-let-7a-5p, hsa-miR-4480, hsa-miR-3927-3p, hsa-miR-4500, hsa-miR-26b-5p, hsa-miR-4780, hsa-miR-6832-5p, hsa-let-7g-5p, hsa-miR-3619-5p, hsa-miR-5680, hsa-miR-15b-5p, hsa-miR-369-3p, hsa-miR-374a-5p, hsa-miR-6846-3p, hsa-miR-711, hsa-miR-6838-5p, hsa-miR-3121-3p, hsa-miR-211-3p, hsa-miR-656-3p, hsa-miR-222-3p, hsa-miR-410-3p,
hsa-miR-497-5p, hsa-miR-761, hsa-miR-5692c, hsa-miR-6831-5p, hsa-miR-15a-5p, hsa-miR-98-5p, hsa-miR-335-5p, hsa-let-7d-5p, hsa-miR-4722-3p, hsa-miR-4451, hsa-miR-214-3p, hsa-miR-6510-5p, hsa-miR-5692b, hsa-miR-190a-3p, hsa-let-7f-5p, hsa-let-7i-5p, hsa-let-7b-5p, hsa-miR-615-3p, hsa-miR-6769a-3p, hsa-let-7c-5p, hsa-miR-202-3p, hsa-miR-3123, hsa-miR-5011-5p, hsa-miR-16-5p, hsa-miR-3925-5p,
hsa-miR-6752-3p, hsa-let-7e-5p, hsa-miR-424-5p, hsa-miR-374b-5p, hsa-miR-3200-5p, hsa-miR-6801-3p, hsa-miR-195-5p
